# 46, XX Gonadal Dysgenesis

Organism: Homo sapiens
Source: Enrichr library GeDiPNet 2023
Set type: genes associated with a disease
Resource: http://gedipnet.bicnirrh.res.in/

Genes (9):
BMP15 BNC1 FSHR MRPS22 NR5A1 NUP107 POLR3H PSMC3IP SPIDR
